Curated Gene Ontology annotations of one organism
Evidence codes: EXP inferred from experiment

extracellular region (cellular component, GO:0005576)
- P83668 (Defensin-B): located in, EXP PMID:11719071
- P83669 (Defensin-A): located in, EXP PMID:11719071

Organism: Anomala cuprea
